Organism: Homo sapiens
Source: Harmonizome dataset TargetScan Predicted Nonconserved microRNA Targets
Set type: microRNA
Association: target gene-microRNA associations predicted using nonconserved miRNA seed sequences
Measurement: association by computational motif search

Genes (327):
LRP2, CAPS2, CMBL, E2F6, MDGA2, MGST2, MSH2, KIF4A, SMNDC1, SCN3A, BTLA, KBTBD6, CCDC122, UTP25, COL6A6, TWIST2, INTS6, C16orf54, TECPR2, DDX25, ZBED11, PRR20E, PRR20A, PRR20D, KIF4B,
PRR20C, APPL1, PRR20B, EPB41L4B, TOX, SLIT3, ZNF419, AREG, GCSAML, KRTAP24-1, DHFR, RPAIN, BCCIP, CAPN7, BCLAF1, PRKAB2, MAGT1, USP44, PPP1R15B, ZNF594, ENSA, CEP170, ANKRD34C, GIT2, POGLUT3,
PDYN, CCNG1, RNF213, PHOSPHO2-KLHL23, ARHGAP36, CPOX, RFXAP, NHP2, KLHL23, ZNF114, ITPRID1, PHF14, CC2D1B, SH3D19, MUCL3, DMAC1, KIF5A, WNT5A, SOAT1, MAIP1, LILRA6, CD164, HACE1, NR3C2, DNAJB6,
TRAK1, TIMM10B, RFK, NR2E3, C5orf34, PRDM1, RANBP17, SLC39A8, SPIN3, SORBS2, ZNF700, FAM153CP, CNPPD1, HEY1, TFB2M, ZNF705D, ZBTB3, PSIP1, BMPR1B, STX12, ZNF705A, EFCAB13, IFT38, ATG12, ZNF800,
ZNF649, TMEM44, KCNJ15, MSX2, RMDN1, MCM10, WDR33, ALS2, ESM1, SEPTIN2, TRIM68, LRRTM4, PEX3, HCN1, MAPK1, GYPE, RNF125, IBTK, ST6GALNAC1, EPM2AIP1, SLC6A15, YIPF5, RGL1, DEAF1, CLEC10A,
PRELID2, PRDM4, TM4SF20, WDR72, EIF3J, NR3C1, GFOD1, KCNV1, SLC41A3, CCDC137, HLTF, TMEM169, TPP2, DPYS, ZKSCAN7, SOX11, CSKMT, ZFYVE28, EIF2A, MAGEB18, PMPCA, UST, ENKUR, SEMA3C, CROT,
TBX3, ZG16, CLDN22, TOR1AIP2, CCDC112, SDR16C5, CACHD1, SPRING1, DNAH5, FAM76B, SPRYD7, DHFR2, FBXO11, MSL2, CARD8, LPAR4, SERINC3, TWF1, ANGPTL7, GJA5, ZNF750, TMEM144, C9orf40, SCN1A, RNF144A,
IL6ST, DEUP1, GCFC2, SYNPO2L, GALNT13, KIAA0513, PATE4, UHMK1, TUBB2A, FKBP4, MBTPS2, GBP3, C1orf35, MUC21, RAVER2, CAB39L, CYP26A1, PFKFB2, TMOD2, PCDHB9, GYS1, LNP1, ALG6, AKAIN1, CCDC121,
PDZRN3, COG3, SLC5A7, RCHY1, UTS2B, CXCL1, ZIM3, PKP1, ZBTB24, ARMC8, LINC02908, INPP4A, NRIP3, ITPRIPL1, GRB10, UNC93A, FYB1, CAMLG, GPAM, THAP9, MTHFS, NFXL1, TMEM167A, PHIP, ST20-MTHFS,
KCNK10, SYNPO2, C1orf74, CHCHD7, CRISPLD2, ACSL4, MYLK3, AKAP8, RNLS, ACTC1, MYB, HHLA1, ZNF276, MRAS, C5orf22, ZNF124, TRIM66, C2orf68, PDK4, ERCC4, BBIP1, C11orf58, CUTC, HOMEZ, CDKN2D,
C5orf63, TBX18, KIAA0825, UPB1, MYEF2, RUFY3, TAF4B, ENTREP3, PTGS1, HEPH, PAN2, PTPN7, CHAF1B, DGKG, ARSK, HTR4, SAXO2, EPHA6, DPY19L4, CHST15, PGM2L1, NOXRED1, MOAP1, FANCE, FBXO47,
EXO5, PAQR8, ZXDA, CCDC77, MIA3, CD96, MCTP1, NAPG, METTL21C, TBC1D14, FLI1, JAM3, ACTR6, TIMM8A, BTBD1, MPP7, H3-3B, UBE2NL, IL22, MYSM1, C14orf119, OMD, MASP1, FUT9, PCYOX1,
SLC35A1, TTC31, ANKRD50, FFAR4, FAM117B, APLF, HECW2, CDCA7, ABTB2, TAPT1, FERRY3, PDK1, NHLRC3, TATDN3, ARHGAP42, CRB3, IFT52, AMFR, PCP4, FUCA2, MBNL2, ZBED4, HHLA2, EXD2, ATAD5,
ITGB5, C18orf32

Gene set: hsa-miR-4724-3p
Link: http://www.targetscan.org/cgi-bin/targetscan/vert_70/targetscan.cgi?mirg=hsa-miR-4724-3p
